protein secretion by platelet
Rattus norvegicus, Gene Ontology annotations

The regulated release of proteins by a platelet or group of platelets.

Identifier: GO:0070560
Parent terms: is a protein secretion; is a establishment of localization in cell; is a exocytic process; part of platelet degranulation
Aspect: biological process
Evidence codes: IEA electronic annotation; ISO sequence orthology

Genes annotated directly (1):
- Plek (pleckstrin): involved in, IEA; ISO
